Organism: Homo sapiens
Source: Human Phenotype Ontology gene annotations
Further genes annotated only to more specific terms: 396

Genes with this phenotype in their diseases (1):
- PKP1 (plakophilin 1): Ectodermal dysplasia-skin fragility syndrome (ORPHA:158668, occasional)

Genes in whose patients this phenotype was looked for and not seen (1):
- TBC1D32 : Alsahan-Harris syndrome (OMIM:621307, 0/7)

Phenotype: Abnormal tongue morphology
Any structural anomaly of the tongue.
Identifier: HP:0030809
Parent terms: is a Abnormality of the tongue; is a Abnormal oral cavity morphology
Child terms with annotated genes: Macroglossia (156); Glossoptosis (35); Lobulated tongue (19); Tongue nodules (16); Glossitis (12); Furrowed tongue (35); Tongue telangiectasia (4); Aplasia/Hypoplasia of the tongue (39); Ankyloglossia (37); Bifid tongue (25); Smooth tongue (4); Protruding tongue (48); Tongue atrophy (50); Geographic tongue (2); Abnormality of the tongue muscle (5)
